Organism: Drosophila melanogaster
Source: Gene Ontology annotations
Aspect: molecular function
Evidence codes: IBA biological aspect of ancestor; IDA direct assay; ISS sequence or structural similarity

Genes annotated directly (5):
- Teh1 (tipE homolog 1): enables, IDA PMID:16325765; IBA
- Teh2 (tipE homolog 2): enables, IDA PMID:16325765; IBA
- Teh3 (tipE homolog 3): enables, IDA PMID:16325765; IBA
- Teh4 (tipE homolog 4): enables, IBA; ISS PMID:16325765
- tipE (temperature-induced paralytic E): enables, IDA PMID:7553842; IBA

Further genes annotated to more specific terms (1):
- Nedd4 (Nedd4)

GO term: sodium channel regulator activity
Binds to and modulates the activity of a sodium channel.
Identifier: GO:0017080
Parent terms: is a ion channel regulator activity
Child terms with annotated genes: sodium channel inhibitor activity (1)
